Set: POU5F1 (OCT4), SOX2, NANOG repress genes related to differentiation
Species: Homo sapiens
Database: Harmonizome dataset Reactome Pathways
Link: http://www.reactome.org/PathwayBrowser/#/R-HSA-2892245
Set type: pathway
Association: protein-pathway associations from curated pathways
Measurement: association by literature curation

Genes (10):
- CDX2 (caudal type homeobox 2)
- DKK1 (dickkopf Wnt signaling pathway inhibitor 1)
- EOMES (eomesodermin)
- GATA6 (GATA binding protein 6)
- GSC (goosecoid homeobox)
- HHEX (hematopoietically expressed homeobox)
- NANOG (Nanog homeobox)
- POU5F1 (POU class 5 homeobox 1)
- SOX2 (SRY-box transcription factor 2)
- TSC22D1 (TSC22 domain family member 1)
